# toll-like receptor 3 signaling pathway

Organism: Sus scrofa
Source: Gene Ontology annotations
Aspect: biological process
Evidence codes: IBA biological aspect of ancestor; IEA electronic annotation

The series of molecular signals initiated by a ligand binding to the endolysosomal toll-like receptor 3.

Genes annotated directly (1):
- UNC93B1 (unc-93 homolog B1, TLR signaling regulator): involved in, IBA; IEA

Genes annotated directly: involved in, IEA (5):
HAVCR2 OAS1 SCIMP TLR3 TNIP2

Identifier: GO:0034138
Synonyms: TLR3 signaling pathway; toll-like receptor 3 signalling pathway
Parent terms: is a endolysosomal toll-like receptor signaling pathway
